Gene list: NSC 23766
Species: Homo sapiens
Database: Harmonizome dataset CTD Gene-Chemical Interactions
Link: http://ctdbase.org/detail.go?type=chem&acc=C487513
Set type: chemical
Association: gene-chemical associations by manual literature curation
Measurement: association by literature curation

Genes (10):
- VCAM1 (vascular cell adhesion molecule 1)
- MMP1 (matrix metallopeptidase 1)
- MAP3K11 (mitogen-activated protein kinase kinase kinase 11)
- ICAM1 (intercellular adhesion molecule 1)
- CDC42 (cell division cycle 42)
- JUN (Jun proto-oncogene, AP-1 transcription factor subunit)
- MPO (myeloperoxidase)
- RAC1 (Rac family small GTPase 1)
- PECAM1 (platelet and endothelial cell adhesion molecule 1)
- RAC2 (Rac family small GTPase 2)
